Cell type: Amacrine cells, Retina
Species: Mus musculus
Database: singleCellBase
Subtypes: GABAergic amacrine cells; GABAergic Amacrine cells; Glycinergic Amacrine cells
Papers: Conditional deletion of Des1 in the Mouse retina does not impair the visual cycle in cones | Single-Cell RNA-Seq Analysis of Retinal Development Identififies NFI Factors as Regulating Mitotic Exit and Late-Born Cell Specifification | Reactive microglia and IL1beta/IL-1R1-signaling mediate neuroprotection in excitotoxin-damaged Mouse retina | Single-cell transcriptional logic of cell-fate specification and axon guidance in early born retinal neurons | Cell-Type-Specific Complement Expression in the Healthy and Diseased Retina
Tissue: Retina

Markers, PMID 30645148 (4):
- Tfap2b (transcription factor AP-2 beta)
- Gad1 (glutamate decarboxylase 1)
- Elavl3 (ELAV like RNA binding protein 3)
- Gad2 (glutamic acid decarboxylase 2)

Markers, PMID 31128945 (1):
Tfap2b

Markers, PMID 31128945 (1):
Pax6

Markers, PMID 31128945 (1):
Tfap2b

Markers, PMID 31128945 (1):
Pax6

Markers, PMID 31170999 (3):
Pax6 Tfap2a Gad1

Markers, PMID 31399471 (2):
Prox1, Onecut2

Markers, PMID 31775049 (4):
Slc6a9, Gad1, Gad2, Slc6a1

Markers, PMID 31843893 (8):
- Chat (choline O-acetyltransferase)
- Th (tyrosine hydroxylase)
- Calb2 (calbindin 2)
- Slc17a8 (solute carrier family 17 (sodium-dependent inorganic phosphate cotransporter), member 8)
- Slc6a9 (solute carrier family 6 (neurotransmitter transporter, glycine), member 9)
- Ebf3 (early B cell factor 3)
- Gad1 (glutamate decarboxylase 1)
- Stx1b (syntaxin 1B)

Markers, PMID 32166783 (8):
Gad1, C1ql2, Gad2, Slc6a9, Tfap2c, Tfap2a, C1ql1, Tfap2b

Markers, PMID 32457074 (11):
CA-II Crh Ghrh Nos1 Penk Cck Sst Tas1r3 Tfap2b VG1 Vip

Markers, PMID 32457074 (5):
- Arg2 (arginase type II)
- Penk (preproenkephalin)
- SEG
- TFAP3B
- VG3

Markers, PMID 32650816 (3):
- Pax6 (paired box 6)
- Slc6a9 (solute carrier family 6 (neurotransmitter transporter, glycine), member 9)
- Gad1 (glutamate decarboxylase 1)

Markers, PMID 32734440 (17):
- Calb1 (calbindin 1)
- Calr (calreticulin)
- Ebf1 (early B cell factor 1)
- Fzd3 (frizzled class receptor 3)
- Gad2 (glutamic acid decarboxylase 2)
- Kif2c (kinesin family member 2C)
- Lims1 (LIM and senescent cell antigen-like domains 1)
- Lrrn3 (leucine rich repeat protein 3, neuronal)
- Mark2 (MAP/microtubule affinity regulating kinase 2)
- Npy (neuropeptide Y)
- Nrxn2 (neurexin II)
- Pax6 (paired box 6)
- Prox1 (prospero homeobox 1)
- Pvalb (parvalbumin)
- Slc6a9 (solute carrier family 6 (neurotransmitter transporter, glycine), member 9)
- Stx1a (syntaxin 1A (brain))
- Tfap2b (transcription factor AP-2 beta)
